Transcription factor: Vhl (von Hippel-Lindau tumor suppressor)
Species: Mus musculus
Database: TFLink, small-scale evidence

Targets (3):
- Epo (erythropoietin): inferred by curator [TRRUST]; PMID 21811636, 29087512
- Hif1a (hypoxia inducible factor 1, alpha subunit): inferred by curator [TRRUST]; PMID 29087512, 19056893
- Tfam (transcription factor A, mitochondrial): inferred by curator [TRRUST]; PMID 29087512, 15604095
